# Retinal cell, Eye

Organism: Homo sapiens
Source: CellMarker 2.0
Tissue: Eye
Condition: normal

Marker genes (1):
- OTX2 (orthodenticle homeobox 2): experiment (PMID 34848733)

Papers: Loss of PRC7 subunits primes lineage choice during exit of pluripotency. Nature communications 2021 (PMID 34848733)
